Toll-Like Receptor Pathway Homo sapiens h tollPathway
Homo sapiens, Enrichr library BioCarta 2016

Set type: genes taking part in a curated pathway
Resource: http://cgap.nci.nih.gov/Pathways/BioCarta_Pathways

Genes (35):
- CD14 (CD14 molecule)
- CHUK (component of inhibitor of nuclear factor kappa B kinase complex)
- ECSIT (ECSIT signaling integrator)
- EIF2AK2 (eukaryotic translation initiation factor 2 alpha kinase 2)
- ELK1 (ETS transcription factor ELK1)
- FOS (Fos proto-oncogene, AP-1 transcription factor subunit)
- IKBKB (inhibitor of nuclear factor kappa B kinase subunit beta)
- IKBKG (inhibitor of nuclear factor kappa B kinase regulatory subunit gamma)
- IRAK1 (interleukin 1 receptor associated kinase 1)
- JUN (Jun proto-oncogene, AP-1 transcription factor subunit)
- LY96 (lymphocyte antigen 96)
- MAP2K3 (mitogen-activated protein kinase kinase 3)
- MAP2K4 (mitogen-activated protein kinase kinase 4)
- MAP2K6 (mitogen-activated protein kinase kinase 6)
- MAP3K1 (mitogen-activated protein kinase kinase kinase 1)
- MAP3K14 (mitogen-activated protein kinase kinase kinase 14)
- MAP3K7 (mitogen-activated protein kinase kinase kinase 7)
- MAPK14 (mitogen-activated protein kinase 14)
- MAPK8 (mitogen-activated protein kinase 8)
- MYD88 (MYD88 innate immune signal transduction adaptor)
- NFKBIA (NFKB inhibitor alpha)
- PGLYRP1 (peptidoglycan recognition protein 1)
- PPARA (peroxisome proliferator activated receptor alpha)
- RELA (RELA proto-oncogene, NF-kB subunit)
- TAB1 (TGF-beta activated kinase 1 (MAP3K7) binding protein 1)
- TAB2 (TGF-beta activated kinase 1 (MAP3K7) binding protein 2)
- TIRAP (TIR domain containing adaptor protein)
- TLR2 (toll like receptor 2)
- TLR3 (toll like receptor 3)
- TLR4 (toll like receptor 4)
- TLR6 (toll like receptor 6)
- TLR7 (toll like receptor 7)
- TLR9 (toll like receptor 9)
- TOLLIP (toll interacting protein)
- TRAF6 (TNF receptor associated factor 6)
